Regulator: CTNNBIP1 (catenin beta interacting protein 1)
Species: Homo sapiens
Database: RegNetwork

Targets (9):
- BEND5 (BEN domain containing 5)
- CTNNA2 (catenin alpha 2)
- CTNNB1 (catenin beta 1)
- EMD (emerin)
- GLI2 (GLI family zinc finger 2)
- JUP (junction plakoglobin)
- MMP14 (matrix metallopeptidase 14)
- STMN2 (stathmin 2)
- TCF7L2 (transcription factor 7 like 2)
